increased urine osmolality
Mus musculus, Mouse Genome Informatics, Mammalian Phenotype annotations of single-gene genotypes

increase in the amount of ions in the urine compared to the normal state

Identifier: MP:0008055
Parent terms: is a abnormal urine osmolality

Genes whose perturbation gives this phenotype (13):
- Abcg2 (ATP binding cassette subfamily G member 2 (Junior blood group)): Abcg2<em1Omw>/Abcg2<em1Omw> PMID:32488095
- Agtr1a (angiotensin II receptor, type 1a): Agtr1a<tm1Ecl>/Agtr1a<tm1Ecl> PMID:17607364
- Akap11 (A kinase anchor protein 11): Akap11<tm1.2Jsco>/Akap11<tm1.2Jsco> PMID:27402760
- Cltrn (collectrin, amino acid transport regulator): Cltrn<tm1.1Pngr>/Cltrn<tm1.1Pngr> PMID:17167413
- Cyp11b2 (cytochrome P450, family 11, subfamily b, polypeptide 2): Cyp11b2<tm2Hsk>/Cyp11b2<tm2Hsk> PMID:18039983
- Fermt1 (fermitin family member 1): Fermt1<tm1Ref>/Fermt1<tm1Ref> PMID:19057668
- Gpr4 (G protein-coupled receptor 4): Gpr4<tm1Mglg>/Gpr4<tm1Mglg> PMID:26068853
- Mas1 (MAS1 proto-oncogene, G protein-coupled receptor): Mas1<tm1Bdr>/Mas1<tm1Bdr> PMID:19262461
- Mmp17 (matrix metallopeptidase 17): Mmp17<tm1Ski>/Mmp17<tm1Ski> PMID:21347258
- Slc12a1 (solute carrier family 12, member 1): Slc12a1<urehr3>/Slc12a1<urehr3> PMID:20219826
- Slc26a7 (solute carrier family 26, member 7): Slc26a7<tm1Sole>/Slc26a7<tm1Sole> PMID:19723628
- Slc38a2 (solute carrier family 38, member 2): Slc38a2<em1Zhxy>/Slc38a2<em1Zhxy> PMID:36722887
- Stub1 (STIP1 homology and U-Box containing protein 1): Stub1<tm1Cpat>/Stub1<tm1Cpat> PMID:29242247; Stub1<em1Schiz>/Stub1<em1Schiz> PMID:29242247
